6-Thioguanine
Homo sapiens, DSigDB

Evidence: approved drug, PubChem bioassay activity

Targets (21):
- TNFRSF10B (TNF receptor superfamily member 10b)
- AHR (aryl hydrocarbon receptor): AhR Potency (uM) 28.1796 uM; Potency 61.1306 uM; AhR Potency (uM) 61.1306 uM
- ESR1 (estrogen receptor 1): Potency 0.7501 uM; ER Potency (uM) 8.41586 uM; Ratio Potency (uM) 17.5753 uM; Potency 18.9773 uM
- AR (androgen receptor): Potency 6.9167 uM; Potency 10.6822 uM; Potency 16.9301 uM
- ITGA4 (integrin subunit alpha 4)
- NR3C1 (nuclear receptor subfamily 3 group C member 1): Potency 23.9145 uM; Potency 30.111 uM; Potency 43.6412 uM
- HPGD (15-hydroxyprostaglandin dehydrogenase): Potency 35.4813 uM
- IDH1 (isocitrate dehydrogenase (NADP(+)) 1): Potency 2.3109 uM
- HPRT1 (hypoxanthine phosphoribosyltransferase 1): Km 1.7 uM; Km 5.9 uM
- PTGS1 (prostaglandin-endoperoxide synthase 1): IC50 0.601 uM
- CYP19A1 (cytochrome P450 family 19 subfamily A member 1)
- TDP1 (tyrosyl-DNA phosphodiesterase 1): Potency 1.1582 uM; Potency 1.8356 uM; Potency 1.8837 uM; Potency 2.1136 uM
- PAX8 (paired box 8): AC50_uM 0.26 uM; AC50_uM 1.18 uM
- ADORA3 (adenosine A3 receptor): IC50 21.687 uM
- HBB (hemoglobin subunit beta): Potency 1.12202 uM; Potency 5.0119 uM; Potency 31.6228 uM
- TP53 (tumor protein p53): Potency 1.0871 uM; Potency 2.6603 uM; Ratio Potency (uM) 2.66032 uM; Potency 3.3491 uM
- IMPDH2 (inosine monophosphate dehydrogenase 2)
- IMPDH1 (inosine monophosphate dehydrogenase 1)
- NFE2L2 (NFE2 like bZIP transcription factor 2): Ratio Potency (uM) 3.71186 uM; Potency 4.7326 uM; Ratio Potency (uM) 5.51527 uM; Ratio Potency (uM) 5.95797 uM
- MITF (melanocyte inducing transcription factor)
- MAPK3 (mitogen-activated protein kinase 3): IC50 5.516 uM
